# Muscular Dystrophy_Muscle - Striated (Skeletal) - Diaphragm (MMHCC)_GSE3252

Organism: Homo sapiens
Source: Harmonizome dataset GEO Signatures of Differentially Expressed Genes for Diseases
Set type: disease perturbation
Association: gene-disease associations by differential expression of gene following disease perturbation
Measurement: gene expression by microarray

Increased expression (300):
RIT1, GPX7, MYH3, RBP1, CORO1A, LRPAP1, PRELID1, PSMA7, TBCD, LPAR4, APRT, HLA-DRB5, ANAPC2, FGF17, LDAF1, HINT1, RPL3, PSMC3, RNF13, MAP2K1, RPL13A, USP39, VTA1, MAN2C1, PSMD13,
SIRT7, HDGFL3, RGS10, LIN37, PMP22, RAE1, THBS4, EVI2A, SPG11, MVP, HK1, CMIP, C2orf42, DDB1, UBR4, ACTR10, HLA-DMA, TCF19, TPRKB, PDLIM2, DCLK1, P2RY4, CHRNA1, CD68, SYF2,
CCNDBP1, EEF1A1, CLK1, KAZALD1, DAZAP2, MFAP5, HLA-DQA1, RPS7, TPRG1L, ACOT9, DUS1L, PELI2, TIFA, CRLF2, TULP4, KLK7, FKBP10, TWIST1, MSH6, IARS1, AKR1A1, CUL1, HMGXB3, SVBP, RPS6KA1,
PRX, CRTAP, RSU1, XAB2, RPL38, TBCB, ESYT1, CD74, NDRG1, NIF3L1, COL6A3, SLC25A38, PEG3, EMB, NT5C2, EGF, IFI30, WASF2, P2RY12, RPL13, CD40LG, MYH7, PLXDC2, PPIA, ANPEP,
SLA, PTPN1, COL6A1, ZNF703, TMEM62, DTNA, BICC1, IGBP1, SHCBP1, CHKB, ST8SIA2, CCN2, RPL5, ESD, SNX4, ATP6V1C1, TMEM158, DNTTIP1, FAM114A1, GADD45A, STXBP6, LDHA, HTRA3, SLC41A1, RAB34,
MCFD2, BAZ2B, HPRT1, CORO1B, ARL6IP4, CBLN1, FIBIN, GUK1, CAPRIN2, YIPF3, SNX10, POLR1C, CASP8, TMEM106A, BGN, EXOC1, PARVA, SUGP1, SERPINB8, TAGLN, ZBTB22, LUM, RANBP3, RELN, VPS26C,
LGALS3, RPS12, RASA3, RPS13, PGRMC2, PSMA2, TIMP1, IFT74, CAV3, IPO11, ODC1, MDFIC, TIMM17A, SUSD2, NAA38, CAPN6, SLIRP, COMMD7, MXRA8, CAP1, TRIM47, TULP3, ARAP1, GPR45, TTC3,
VARS1, ATP1B3, RRP36, PSMD14, NCSTN, SERPINF1, SLC4A2, EIF3D, OLFML3, C3AR1, TNFRSF1A, ATP13A1, ERI2, KIFC3, PDGFRB, SMYD2, PPP1CA, TYROBP, NPC2, CASQ2, CTSS, SWAP70, CAPG, ASNS, MERTK,
VPS41, TRIM41, CACNG1, ERH, TMEM53, LSP1, PPP4R1, TUBA1B, RPL12, PCNX3, R3HDM1, PDGFRA, MAN2B1, MCRS1, OSBPL5, ACP6, CTPS2, FNTA, MDK, MMEL1, GARS1, GLIS2, SDCBP, ACSL5, GAK,
SLF1, PPT1, TRIT1, CNTLN, ZNF638, CHMP6, VPS16, NAALAD2, ANKRD13A, HCK, COL8A1, LBP, FCGR2B, TRAPPC6A, TGFBI, FAABTP, AKR1B10, PTPRC, POMP, MEST, FLOT1, S100A16, RASA1, LRP1, VPS37B,
TRIP6, YAP1, PTRHD1, MGP, PDCD2, PTPN12, GPNMB, HEXB, EIF5A, SRM, NHP2, IK, GNGT1, CERK, S100A4, VWF, UNC93B1, CLN6, ANTXR1, RPSA, TOM1, DDX10, MYO9B, ARL6, SKAP2,
CYBA, ISLR, MMP14, CD53, KCNC4, EIF1AX, TMEM45A, RNH1, LOXL1, MPEG1, DPY30, RPL35A, FKBP9, ACKR5, EHD4, WDR43, ZNRF1, RMND5B, EBPL, GRAMD2B, TMED3, CHD1L, SVEP1, SELENOP, SEC24D

Decreased expression (300):
HSPB3, FGF9, IDH3A, DNAJC28, MCEE, MRPL37, PDE4B, CDC5L, VBP1, FASTKD5, MKRN2, MPC2, GTF2B, TXNDC16, UBC, PIGO, MFN1, GFM1, DMAC2, SLCO3A1, NDUFAF3, TXLNB, HADHB, SUCLG1, NUP62,
MBNL1, TUBD1, TTN, LAMA2, FGF1, RPAP3, RNF123, H2BC17, CLIP4, PNPLA3, NDUFB3, TIMM17B, UBE2B, MGST1, FXYD4, RFC4, PPP2R2A, ARPP19, NDUFB5, FKBP4, ELP5, KCNMA1, PCMTD1, P2RY1, GGCT,
PCCA, HCRT, PLPBP, DUSP13B, SERAC1, HIBADH, SOS2, VEGFB, TMEM126A, ISCA1, TNNT3, OTUB2, ABCC9, ITSN1, PHLPP1, C6orf136, TADA2B, NUDCD1, SORD, GLCCI1, VLDLR, SPINT1, KITLG, RNF5, SPON2,
CKMT2, FBXW7, SNRPB2, ZKSCAN5, MPC1, BMPR1A, EIF4H, ITGAE, JMJD6, FUNDC1, OAT, PHYH, PRDX1, SMU1, DDIT4L, SUCLA2, CNTNAP4, SLC37A4, SLC18A1, GDPD1, NCOA4, SRSF3, TMEM33, NPEPL1, THRSP,
CCN3, MAPT, LGR6, NOA1, MRPL47, SH2D3C, TTC4, ORC3, METTL17, HNMT, CD36, C1orf52, SLC41A3, TAF4, COQ5, LYAR, RPS27L, AURKA, THUMPD1, PLBD1, ELMO2, FLCN, SUN1, ISG20, DGLUCY,
AKIRIN1, PVALB, RTKN, TRIM16, MPP3, DNAJA3, ST8SIA5, H2BC10, AP3M1, ACADM, NAA20, ANAPC11, IMMT, CPT2, CDPF1, RP9, ALPK2, SLC6A8, UQCRC2, SMARCAL1, CENPV, TMEM242, ACAD11, TAF12, CXCL12,
JAM2, AOX1, EMG1, DELE1, DLC1, TRIM6-TRIM34, SLC35D1, KTI12, PKIA, CLCN3, NDUFAF5, TXNRD1, CUL3, ZNF672, CCNG1, ALPL, PGAP4, PTCD2, CRYBG3, MDH1, EMCN, MANSC1, MRRF, C16orf89, S1PR1,
TMEM186, SLC25A20, RGS2, NKAIN1, RAB30, DARS1, NFE2L2, ZNF22, NDUFS4, RXYLT1, FBXW5, UBE2D1, SIGLEC8, MRPL4, MCCC1, ACO2, DENND4C, ADCY9, UBIAD1, SYNJ2BP, TRAPPC2, CDKAL1, NSUN4, SIX2, NDUFAB1,
ULK2, FSHR, ASB14, BRI3, THBD, STRBP, PPM1A, STRN3, IMPACT, UQCR10, RAB1A, QRSL1, JAGN1, PARP10, SHMT2, ANKH, OAS2, PNPLA8, HOMER2, RAF1, DRAM2, PPARD, DCAF4, UBE2L6, ANKRD40,
SESN3, ARAP2, CTNNAL1, TMEM268, ETHE1, NPR2, ABHD5, EZR, NR3C1, ARHGAP24, PPM1D, DDX18, MRPS22, FTSJ1, EPDR1, LAPTM4B, RAB3IP, SH3BP5L, CIMIP2A, PLAAT1, UAP1, TMEM9B, RPUSD4, HMGCL, LPIN1,
SLC66A3, GRB14, E2F6, ENG, HEY1, HPF1, SLC38A2, OXCT1, ZNF281, PARP9, IFI44, AK3, AHSA1, ACADVL, PCSK6, HSPE1, NOTCH3, ME1, MIGA2, CNOT4, MEIS2, TREX1, VDAC3, DPP7, MLX,
POLR2A, L2HGDH, AMD1, TEX261, NGLY1, RAMP1, CS, MGLL, PDHA1, EIF2B1, LTV1, RAB28, PIK3CA, CKAP5, MRPL10, COX7A1, ELMO1, EBAG9, TM2D2, KPNA3, GSTM2, RCCD1, TMEM71, MSL3, RFLNB

Study: GSE3252
Link: http://www.ncbi.nlm.nih.gov/geo/query/acc.cgi?acc=GSE3252
